Oxonic Acid
Homo sapiens, DSigDB

Evidence: text mining of abstracts

Genes named with it (4):
- SLC22A12 (solute carrier family 22 member 12): PMID 23725832, 22575704, 22575704, 24199570, 24199570, 20662700
- HK1 (hexokinase 1): PMID 23725832, 22575704, 22575704, 21348301, 21620826, 21909718
- RPN2 (ribophorin II): PMID 22241359, 20714726, 22020317, 23690691, 21222341, 21378348
- XDH (xanthine dehydrogenase): PMID 21862335, 22856880, 20806936, 22881143, 22881143, 22881143
